Organism: Caenorhabditis elegans
Source: WormBase anatomy annotations

Genes expressed here (20):
- elt-6 (Transcription factor elt-6): WBPaper00004833
- ceh-16 (Homeobox protein engrailed-like ceh-16): WBPaper00024903
- glp-1 (glp-1/Notch intracellular domain): WBPaper00001941
- ten-1 (EGF-like domain-containing protein;Teneurin-1;Tox-GHH domain-containing protein): WBPaper00025239
- plp-1 (Transcriptional activator plp-1): WBPaper00032400
- sdz-36 (SKN-1 Dependent Zygotic transcript): WBPaper00024645
- hcp-3 (Histone H3-like centromeric protein hcp-3): uncertain, WBPaper00005281
- sdz-33 (F-box associated domain-containing protein sdz-33): WBPaper00024645
- sun-1 (Sun domain-containing protein 1): WBPaper00006526
- nhr-2 (Nuclear hormone receptor family member nhr-2): WBPaper00002779
- sdz-4 (F-box domain-containing protein): WBPaper00024645
- ceh-43 (Homeobox domain-containing protein;Homeobox protein ceh-43): WBPaper00004947
- egl-18 (Putative transcription factor egl-18): WBPaper00004833
- ceh-13 (Homeobox protein ceh-13): WBPaper00002941; WBPaper00003508; WBPaper00005094
- unc-40 (Netrin receptor unc-40): WBPaper00002571
- mes-3 (Polycomb protein mes-3): WBPaper00005019
- inx-3 (Innexin-3): WBPaper00005835
- mrg-1 (Mortality factor related protein 1): WBPaper00028985
- scc-1 (Sister chromatid cohesion protein 1): WBPaper00005937
- cnd-1 (Neurogenic differentiation factor 1): WBPaper00004409; WBPaper00031983

Structure: ABprap
embryonic cell
Identifier: WBbt:0005922
Parent terms: is a embryonic cell
